Organism: Homo sapiens
Source: Enrichr library Rummagene transcription factors
Set type: gene sets mined from supplementary tables of open-access papers
Resource: https://rummagene.com/

Genes (364):
ACTB, ADNP, AGAP1, AKAP9, ALB, ANXA2, ANXA2P2, AP1M2, AP2A1, AP2M1, AP3B2, AP3D1, ARG1, ARGLU1, ARID1A, ARL6IP4, ATAT1, ATP1A3, ATP5F1A, ATP5F1C, ATP5PO, AURKAIP1, AZGP1, BDNF, BTF3L4,
CALML5, CAMKV, CARS1, CASP14, CAT, CBX1, CCDC124, CDK11A, CDK11B, CDSN, CEP170, CFAP20, CFL1, CHD4, CHMP1A, CHMP4B, CHMP4BP1, CHTOP, CLASP2, CLTC, CSNK1G2, CST6, DCLK1, DCX, DDX17,
DDX3X, DDX41, DDX56, DHX35, DIMT1, DPYSL2, DSG1, DSP, ECPAS, EDIL3, EEF1A1, EEF1A1P5, EEF2, EIF2S3, EIF2S3B, ELAVL3, EPB41, EPB41L1, EPB41L3, EPB41L5, EWSR1, FABP5, FABP5P3, FAM133A, FAM133B,
FARP1, FAU, FCF1, FMNL2, FNBP1L, FTSJ3, GAP43, GAPDH, GNB4, GNL2, GNL3, GPATCH1, GPATCH8, GRN, GTPBP4, H1-0, H1-10, H1-2, H1-3, H1-4, H1-5, H2AJ, H2AX, H2AZ1, H2BC13,
HELZ2, HMGA1, HNRNPDL, HNRNPF, HNRNPM, HP1BP3, HSP90AB1, HSP90AB3P, HSPA5, HSPA8, HSPA9, HSPD1, IGF2BP2, IGF2BP3, IGFBP5, IGLL1, IGLL5, IK, IMMT, INA, ISCU, JUP, KDM6A, KLK10, KRT1,
KRT10, KRT14, KRT16, KRT17, KRT2, KRT4, KRT5, KRT6A, KRT6B, KRT6C, KRT78, KRT8, KRT9, LAMA1, LAMB1, LAMC1, LMNB1, LMNB2, LTBP1, LUC7L2, MACROH2A1, MACROH2A2, MAP1B, MAP2, MAP4,
MAP6, MAP7, MAP7D1, MAPT, MARCKSL1, MATR3, MECP2, MPRIP, MRPL14, MRPL15, MRPL22, MRPL34, MRPL41, MRPS12, MRPS15, MTDH, MYO5A, NACA, NAV1, NCAN, NDUFS7, NEFL, NEFM, NES, NHP2,
NKAPD1, NOL7, NOP16, NUTM2A, NUTM2B, NUTM2D, NUTM2E, NUTM2F, NUTM2G, PAK1IP1, PARP4, PCBP1, PCMT1, PDZD7, PES1, PFN2, PHF6, PLAT, PLCXD2, PLEC, PLEKHA5, PLEKHO1, PLRG1, PML, PPIA,
PPIB, PRB1, PRB2, PRB3, PRB4, PRDX1, PRDX2, PRH1, PRH2, PRP4K, PRPF19, PRPF40A, PRPF8, PRPH, PRSS1, PRSS2, PRSS3, PRSS3P2, PRSS57, PSD, PSIP1, PTMS, PTN, PTPRD, RABL6,
RALA, RALY, RBBP6, RBIS, RBM25, RBM39, RBMX2, RIOK1, RNF225, RP9, RPL10A, RPL11, RPL13, RPL17, RPL18, RPL18A, RPL19, RPL21, RPL22, RPL23, RPL23A, RPL24, RPL26, RPL26L1, RPL27A,
RPL28, RPL29, RPL30, RPL31, RPL32, RPL34, RPL35A, RPL36A, RPL36AL, RPL37, RPL37A, RPL37AP8, RPL38, RPL39, RPL4, RPL7, RPL7A, RPL7L1, RPL8, RPL9, RPS10, RPS11, RPS13, RPS14, RPS15,
RPS15A, RPS16, RPS18, RPS19, RPS2, RPS20, RPS23, RPS24, RPS25, RPS26, RPS26P11, RPS27A, RPS28, RPS29, RPS3, RPS3A, RPS4X, RPS5, RPS6, RPS7, RPS8, RPS9, RPUSD3, RRP12, RUFY1,
RUFY3, S100A8, SART1, SBSN, SCARA5, SCGB2A1, SCGB2A2, SELENOH, SERBP1, SFPQ, SFRP1, SFSWAP, SLC25A5, SLIRP, SLIT2, SLX9, SNRNP200, SNRPB2, SNRPD2, SON, SRCIN1, SREK1, SRP14, SRP72, SRP9,
SRRM1, SRRM2, SRRM3, SRRM4, SSBP1, SYT1, SYT4, SYT7, TACC2, TBC1D10B, TCOF1, TF, TFAM, TLX1, TMA16, TMEM35A, TMPRSS11B, TMPRSS4, TOP1, TOP2B, TRIR, TSR1, TUBA1A, TUBB, TUBB2A,
TUBB2B, TUFM, TXN, U2SURP, UTP11, VGF, VIM, WBP11, WIPF2, WTAP, ZC2HC1A, ZCCHC17, ZNF593, ZNF706

Gene set: PMC10025425-mmc3.xlsx-ADNP WH-gene ADNP
Study: PMC10025425
